Organism: Homo sapiens
Source: Gene Ontology annotations
Aspect: biological process
Evidence codes: IBA biological aspect of ancestor; IDA direct assay; IEA electronic annotation

Genes annotated directly (6):
- SLC13A2 (solute carrier family 13 member 2): involved in, IDA PMID:10894787; IBA; IEA
- SLC13A3 (solute carrier family 13 member 3): involved in, IEA
- SLC13A5 (solute carrier family 13 member 5): involved in, IDA PMID:26324167; IEA
- SLC22A6 (solute carrier family 22 member 6): involved in, IDA PMID:9950961
- SLC22A7 (solute carrier family 22 member 7): involved in, IDA PMID:11327718
- SLC25A11 (solute carrier family 25 member 11): involved in, IEA

Further genes annotated to more specific terms (1):
- SLC25A21 (solute carrier family 25 member 21)

GO term: alpha-ketoglutarate transport
The directed movement of alpha-ketoglutarate into, out of or within a cell, or between cells, by means of some agent such as a transporter or pore.
Identifier: GO:0015742
Synonyms: 2-oxoglutarate transport
Parent terms: is a dicarboxylic acid transport
Child terms with annotated genes: mitochondrial alpha-ketoglutarate transmembrane transport (1)
